Gene list: ISG15 antiviral mechanism
Species: Homo sapiens
Database: Harmonizome dataset Reactome Pathways 2014
Link: http://www.reactome.org/PathwayBrowser/#/R-HSA-1169408
Set type: pathway

Genes (71):
- AAAS (aladin WD repeat nucleoporin)
- ARIH1 (ariadne RBR E3 ubiquitin protein ligase 1)
- EIF2AK2 (eukaryotic translation initiation factor 2 alpha kinase 2)
- EIF4A1 (eukaryotic translation initiation factor 4A1)
- EIF4A2 (eukaryotic translation initiation factor 4A2)
- EIF4A3 (eukaryotic translation initiation factor 4A3)
- EIF4E (eukaryotic translation initiation factor 4E)
- EIF4E2 (eukaryotic translation initiation factor 4E family member 2)
- EIF4E3 (eukaryotic translation initiation factor 4E family member 3)
- EIF4G1 (eukaryotic translation initiation factor 4 gamma 1)
- EIF4G2 (eukaryotic translation initiation factor 4 gamma 2)
- EIF4G3 (eukaryotic translation initiation factor 4 gamma 3)
- FLNB (filamin B)
- HERC5 (HECT and RLD domain containing E3 ubiquitin protein ligase 5)
- IFIT1 (interferon induced protein with tetratricopeptide repeats 1)
- IRF3 (interferon regulatory factor 3)
- ISG15 (ISG15 ubiquitin like modifier)
- JAK1 (Janus kinase 1)
- KPNA1 (karyopherin subunit alpha 1)
- KPNA2 (karyopherin subunit alpha 2)
- KPNA3 (karyopherin subunit alpha 3)
- KPNA4 (karyopherin subunit alpha 4)
- KPNA5 (karyopherin subunit alpha 5)
- KPNA7 (karyopherin subunit alpha 7)
- KPNB1 (karyopherin subunit beta 1)
- MAPK3 (mitogen-activated protein kinase 3)
- MX1 (MX dynamin like GTPase 1)
- MX2 (MX dynamin like GTPase 2)
- NEDD4 (NEDD4 E3 ubiquitin protein ligase)
- NUP107 (nucleoporin 107)
- NUP133 (nucleoporin 133)
- NUP153 (nucleoporin 153)
- NUP155 (nucleoporin 155)
- NUP160 (nucleoporin 160)
- NUP188 (nucleoporin 188)
- NUP205 (nucleoporin 205)
- NUP210 (nucleoporin 210)
- NUP214 (nucleoporin 214)
- NUP35 (nucleoporin 35)
- NUP37 (nucleoporin 37)
- NUP42 (nucleoporin 42)
- NUP43 (nucleoporin 43)
- NUP50 (nucleoporin 50)
- NUP54 (nucleoporin 54)
- NUP58 (nucleoporin 58)
- NUP62 (nucleoporin 62)
- NUP85 (nucleoporin 85)
- NUP88 (nucleoporin 88)
- NUP93 (nucleoporin 93)
- NUP98 (nucleoporin 98 and 96 precursor)
- PIN1 (peptidylprolyl cis/trans isomerase, NIMA-interacting 1)
- PLCG1 (phospholipase C gamma 1)
- POM121 (POM121 transmembrane nucleoporin)
- PPM1B (protein phosphatase, Mg2+/Mn2+ dependent 1B)
- RAE1 (ribonucleic acid export 1)
- RANBP2 (RAN binding protein 2)
- RIGI (RNA sensor RIG-I)
- RPS27A (ribosomal protein S27a)
- SEH1L (SEH1 like nucleoporin)
- STAT1 (signal transducer and activator of transcription 1)
- TPR (translocated promoter region, nuclear basket protein)
- TRIM25 (tripartite motif containing 25)
- UBA52 (ubiquitin A-52 residue ribosomal protein fusion product 1)
- UBA7 (ubiquitin like modifier activating enzyme 7)
- UBB (ubiquitin B)
- UBC (ubiquitin C)
- UBE2E1 (ubiquitin conjugating enzyme E2 E1)
- UBE2L6 (ubiquitin conjugating enzyme E2 L6)
- UBE2N (ubiquitin conjugating enzyme E2 N)
- USP18 (ubiquitin specific peptidase 18)
- USP41P (ubiquitin specific peptidase 41, pseudogene)
